Organism: Homo sapiens
Source: Human Phenotype Ontology gene annotations

Genes with this phenotype in their diseases (15):
- ACVR2B (activin A receptor type 2B): heterotaxy, visceral, 4, autosomal (OMIM:613751, 1/3)
- CDC42 (cell division cycle 42): Takenouchi-Kosaki syndrome (ORPHA:487796, occasional)
- CFAP53 (cilia and flagella associated protein 53): heterotaxy, visceral, 6, autosomal (OMIM:614779, 1/2)
- DAW1 (dynein assembly factor with WD repeats 1): ciliary dyskinesia, primary, 52 (OMIM:620570, 1/6)
- DHCR24 (24-dehydrocholesterol reductase): desmosterolosis (OMIM:602398, 1/6)
- GDF1 (growth differentiation factor 1): right atrial isomerism (OMIM:208530, 5/5); congenital heart defects, multiple types, 6 (OMIM:613854)
- GPC3 (glypican 3): Simpson-Golabi-Behmel syndrome type 1 (OMIM:312870, 1/1)
- MMP21 (matrix metallopeptidase 21): heterotaxy, visceral, 7, autosomal (OMIM:616749)
- NIPA1 (NIPA magnesium transporter 1): 15q11.2 microdeletion syndrome (ORPHA:261183, very rare)
- NIPA2 (NIPA magnesium transporter 2): 15q11.2 microdeletion syndrome (ORPHA:261183, very rare)
- NODAL (nodal growth differentiation factor): heterotaxy, visceral, 5, autosomal (OMIM:270100, 3/14)
- RPS15A (ribosomal protein S15a): Diamond-Blackfan anemia 20 (OMIM:618313, 1/3)
- TUBG1 (tubulin gamma 1): 15q11.2 microdeletion syndrome (ORPHA:261183, very rare)
- ZFPM2 (zinc finger protein, FOG family member 2): diaphragmatic hernia 3 (OMIM:610187, 1/3)
- ZIC3 (Zic family zinc finger 3): heterotaxy, visceral, 1, X-linked (OMIM:306955, 2/2)

Further genes annotated to more specific terms (2):
- DAND5 (DAN domain BMP antagonist family member 5)
- WT1 (WT1 transcription factor)

Phenotype: Total anomalous pulmonary venous return
Total anomalous pulmonary venous return refers to a congenital malformation in which all four pulmonary veins do not connect normally to the left atrium, but instead drain abnormally to the right atrium.
Identifier: HP:0005160
Synonyms: TAPVC; TAPVD; TAPVR; Total anomalous pulmonary venous connection; Total anomalous pulmonary venous drainage
Parent terms: is a Anomalous pulmonary venous return
Child terms with annotated genes: Cardiac total anomalous pulmonary venous connection (1); Infracardiac total anomalous pulmonary venous connection (1)
